# Golgi calcium ion homeostasis

Organism: Homo sapiens
Source: Gene Ontology annotations
Aspect: biological process
Evidence codes: IBA biological aspect of ancestor; IEA electronic annotation; IMP mutant phenotype; ISS sequence or structural similarity

Any process involved in the maintenance of an internal steady state of calcium ions within the Golgi apparatus of a cell or between the Golgi and its surroundings.

Genes annotated directly (2):
- ATP2C1 (ATPase secretory pathway Ca2+ transporting 1): involved in, IMP PMID:14632183; IMP PMID:20439740; ISS; IEA
- TMEM165 (transmembrane protein 165): involved in, IBA

Identifier: GO:0032468
Synonyms: calcium ion homeostasis in Golgi; Golgi calcium ion concentration regulation; regulation of calcium ion concentration in Golgi; regulation of Golgi calcium ion concentration
Parent terms: is a intracellular calcium ion homeostasis
